Relations of Homo sapiens CIPC in curated interaction databases, through Pathway Commons

CIPC interacts with APPL1 (IntAct/BioGRID) [PMID 23414517]; BMAL1 (BioGRID) [PMID 33961781]; BMAL2 (IntAct/BioGRID) [PMID 28514442, 33961781]; CLOCK (IntAct/BioGRID) [PMID 23555304, 26186194, 28514442, 33961781]; COPS5 (IntAct/BioGRID) [PMID 21145461, 26186194, 28514442, 33961781]; CSNK2B (BioGRID) [PMID 23555304]; DDX39A (BioGRID) [PMID 32393512]; DELEC1 (BioGRID) [PMID 23555304]; ELAVL1 (BioGRID) [PMID 19322201]; MOV10 (BioGRID) [PMID 22658674]; NCK2 (IntAct/BioGRID) [PMID 32296183]; NPAS2 (BioGRID) [PMID 33961781]; NXF1 (BioGRID) [PMID 22658674]; RABGEF1 (IntAct/BioGRID) [PMID 25416956]; RORC (BioGRID) [PMID 23555304]; VPS26C (IntAct) [PMID 35914814]; ZMYM4 (IntAct/BioGRID) [PMID 26186194, 28514442, 33961781].